Organism: Homo sapiens
Source: CellMarker 2.0
Tissue: Lung
Condition: Lung Cancer

Marker genes (4):
- CD69 (CD69 molecule): review (PMID 35126365)
- CXCR6 (C-X-C motif chemokine receptor 6): review (PMID 35126365)
- ITGA1 (integrin subunit alpha 1): review (PMID 35126365)
- ITGAE (integrin subunit alpha E): reported as CD103; review (PMID 35126365)

Cell type: Tissue resident memory T(TRM) cell, Lung, Lung Cancer
Papers: Single-Cell RNA Sequencing in Lung Cancer: Revealing Phenotype Shaping of Stromal Cells in the Microenvironment. Frontiers in immunology 2022 (PMID 35126365)
